dTMP biosynthetic process
Escherichia coli K-12, Gene Ontology annotations

The chemical reactions and pathways resulting in the formation of dTMP, deoxyribosylthymine monophosphate (2'-deoxyribosylthymine 5'-phosphate).

Identifier: GO:0006231
Synonyms: dTMP anabolism; dTMP biosynthesis; dTMP formation; dTMP synthesis
Parent terms: is a pyrimidine deoxyribonucleoside monophosphate biosynthetic process; is a pyrimidine deoxyribonucleotide biosynthetic process; is a dTMP metabolic process
Child terms with annotated genes: dTMP salvage (1)
Aspect: biological process
Evidence codes: IBA biological aspect of ancestor; IDA direct assay; IEA electronic annotation

Genes annotated directly (1):
- thyA (thymidylate synthase): acts upstream of or within, IDA PMID:42538 | involved in, IEA; IBA

Further genes annotated to more specific terms (1):
- tdk (thymidine/deoxyuridine kinase)
